# urea cycle

Organism: Mus musculus
Source: Gene Ontology annotations
Aspect: biological process
Evidence codes: IBA biological aspect of ancestor; IC inferred by curator; IDA direct assay; IEA electronic annotation; IMP mutant phenotype; ISO sequence orthology; ISS sequence or structural similarity

The sequence of reactions by which arginine is synthesized from ornithine, then cleaved to yield urea and regenerate ornithine. The overall reaction equation is NH3 + CO2 + aspartate + 3 ATP + 2 H2O = urea + fumarate + 2 ADP + 2 phosphate + AMP + diphosphate.

Genes annotated directly (12):
- Agmat (agmatinase): involved in, IEA
- Otc (ornithine transcarbamylase): involved in, IEA; ISO
- Cps1 (carbamoyl-phosphate synthetase 1): acts upstream of or within, IC (occurs in liver) PMID:9862865 | involved in, ISO; IEA
- Cebpa (CCAAT/enhancer binding protein alpha): acts upstream of or within, IDA PMID:17213233
- Htt (huntingtin): acts upstream of or within, IMP PMID:17213233
- Arg2 (arginase type II): involved in, IBA; IEA
- Nags (N-acetylglutamate synthase): involved in, IEA; ISO
- Arg1 (arginase, liver): involved in, IBA; IEA; ISO
- Asl (argininosuccinate lyase): involved in, IEA; ISO
- Fh1 (fumarate hydratase 1): involved in, IMP PMID:23643539 | acts upstream of, IMP PMID:23643539
- Nr1h4 (nuclear receptor subfamily 1, group H, member 4): acts upstream of positive effect, IMP (occurs in hepatocyte) PMID:21757002; ISO
- Ass1 (argininosuccinate synthetase 1): involved in, ISS; IBA; IEA; ISO

Identifier: GO:0000050
Synonyms: ornithine cycle; urea biosynthesis; urea biosynthetic process
Parent terms: is a biosynthetic process; is a urea metabolic process
